# Synthesis Of Substrates In N-glycan Biosythesis R-HSA-446219

Organism: Homo sapiens
Source: Enrichr library Reactome 2022
Set type: genes taking part in a curated pathway
Resource: https://reactome.org/download-data

Genes (63):
ALG5, AMDHD2, CMAS, CTSA, DHDDS, DOLK, DOLPP1, DPM1, DPM2, DPM3, EGFL7, FCSK, FPGT, FUOM, GFPT1, GFPT2, GFUS, GLB1, GMDS, GMPPA, GMPPB, GNE, GNPNAT1, MVD, NAGK,
NANP, NANS, NEU2, NEU3, NEU4, NPL, NUDT14, NUS1, PGM3, PMM1, PMM2, RENBP, SLC17A5, SLC35A1, SLC35C1, SLPI, SRD5A3, ST3GAL1, ST3GAL2, ST3GAL3, ST3GAL4, ST3GAL5, ST3GAL6, ST6GAL1, ST6GAL2,
ST6GALNAC1, ST6GALNAC2, ST6GALNAC3, ST6GALNAC4, ST6GALNAC5, ST6GALNAC6, ST8SIA1, ST8SIA2, ST8SIA3, ST8SIA4, ST8SIA5, ST8SIA6, UAP1
